peptide binding (GO:0042277)
Homo sapiens, miEAA, GO Annotations indirect mature

microRNAs (616):
hsa-let-7b-5p, hsa-miR-1-3p, hsa-miR-1-5p, hsa-miR-103a-3p, hsa-miR-106a-5p, hsa-miR-106b-5p, hsa-miR-107, hsa-miR-10b-3p, hsa-miR-1193, hsa-miR-1197, hsa-miR-122-5p, hsa-miR-1224-3p, hsa-miR-1225-3p, hsa-miR-1226-3p, hsa-miR-1233-3p, hsa-miR-1233-5p, hsa-miR-1236-3p, hsa-miR-1237-3p, hsa-miR-1238-5p, hsa-miR-124-3p, hsa-miR-1244, hsa-miR-1245b-5p, hsa-miR-1247-3p, hsa-miR-1250-3p, hsa-miR-1252-3p,
hsa-miR-1252-5p, hsa-miR-1253, hsa-miR-125a-3p, hsa-miR-125b-5p, hsa-miR-126-5p, hsa-miR-1261, hsa-miR-1266-5p, hsa-miR-1271-3p, hsa-miR-1273h-5p, hsa-miR-1276, hsa-miR-1277-5p, hsa-miR-128-3p, hsa-miR-1285-3p, hsa-miR-1286, hsa-miR-1289, hsa-miR-1293, hsa-miR-1302, hsa-miR-1303, hsa-miR-1304-3p, hsa-miR-1305, hsa-miR-1306-5p, hsa-miR-1307-3p, hsa-miR-130a-3p, hsa-miR-130b-3p, hsa-miR-133a-5p,
hsa-miR-1343-5p, hsa-miR-138-5p, hsa-miR-140-3p, hsa-miR-141-5p, hsa-miR-142-5p, hsa-miR-143-5p, hsa-miR-1468-3p, hsa-miR-148a-3p, hsa-miR-148b-3p, hsa-miR-149-3p, hsa-miR-150-5p, hsa-miR-152-3p, hsa-miR-153-5p, hsa-miR-155-5p, hsa-miR-15a-5p, hsa-miR-15b-5p, hsa-miR-16-5p, hsa-miR-17-3p, hsa-miR-17-5p, hsa-miR-181d-5p, hsa-miR-1827, hsa-miR-184, hsa-miR-185-3p, hsa-miR-185-5p, hsa-miR-186-3p,
hsa-miR-186-5p, hsa-miR-18a-3p, hsa-miR-18b-3p, hsa-miR-1908-5p, hsa-miR-1909-3p, hsa-miR-1915-5p, hsa-miR-192-5p, hsa-miR-193b-3p, hsa-miR-193b-5p, hsa-miR-194-3p, hsa-miR-195-5p, hsa-miR-1976, hsa-miR-200b-3p, hsa-miR-200c-3p, hsa-miR-203b-3p, hsa-miR-2052, hsa-miR-20a-5p, hsa-miR-20b-5p, hsa-miR-21-5p, hsa-miR-2110, hsa-miR-2113, hsa-miR-212-5p, hsa-miR-214-3p, hsa-miR-215-5p, hsa-miR-216a-3p,
hsa-miR-218-1-3p, hsa-miR-218-5p, hsa-miR-219a-2-3p, hsa-miR-219a-5p, hsa-miR-219b-3p, hsa-miR-221-5p, hsa-miR-223-5p, hsa-miR-2276-3p, hsa-miR-2276-5p, hsa-miR-2392, hsa-miR-24-3p, hsa-miR-2681-5p, hsa-miR-2682-3p, hsa-miR-26b-5p, hsa-miR-27a-3p, hsa-miR-27b-3p, hsa-miR-27b-5p, hsa-miR-296-3p, hsa-miR-301a-3p, hsa-miR-301b-3p, hsa-miR-302a-3p, hsa-miR-302b-3p, hsa-miR-302c-3p, hsa-miR-302d-3p, hsa-miR-302e,
hsa-miR-3065-5p, hsa-miR-30a-5p, hsa-miR-30b-3p, hsa-miR-30b-5p, hsa-miR-30c-5p, hsa-miR-30d-5p, hsa-miR-30e-3p, hsa-miR-30e-5p, hsa-miR-3116, hsa-miR-3117-5p, hsa-miR-3124-3p, hsa-miR-3125, hsa-miR-3128, hsa-miR-3130-3p, hsa-miR-3134, hsa-miR-3135b, hsa-miR-3142, hsa-miR-3144-5p, hsa-miR-3150a-3p, hsa-miR-3150b-3p, hsa-miR-3153, hsa-miR-3154, hsa-miR-3157-3p, hsa-miR-3160-3p, hsa-miR-3161,
hsa-miR-3162-3p, hsa-miR-3170, hsa-miR-3176, hsa-miR-3180-5p, hsa-miR-3183, hsa-miR-3187-5p, hsa-miR-3189-3p, hsa-miR-3190-5p, hsa-miR-3191-3p, hsa-miR-3198, hsa-miR-320a-3p, hsa-miR-323b-5p, hsa-miR-324-5p, hsa-miR-328-5p, hsa-miR-329-3p, hsa-miR-331-3p, hsa-miR-335-5p, hsa-miR-340-5p, hsa-miR-342-3p, hsa-miR-3529-3p, hsa-miR-3529-5p, hsa-miR-3606-3p, hsa-miR-361-5p, hsa-miR-3613-3p, hsa-miR-3617-5p,
hsa-miR-3619-5p, hsa-miR-362-3p, hsa-miR-362-5p, hsa-miR-363-5p, hsa-miR-3646, hsa-miR-3652, hsa-miR-3663-5p, hsa-miR-3664-3p, hsa-miR-3666, hsa-miR-3675-5p, hsa-miR-3681-3p, hsa-miR-3689a-3p, hsa-miR-3689a-5p, hsa-miR-3689b-3p, hsa-miR-3689b-5p, hsa-miR-3689c, hsa-miR-3689e, hsa-miR-3689f, hsa-miR-369-3p, hsa-miR-3692-3p, hsa-miR-3692-5p, hsa-miR-370-3p, hsa-miR-371b-5p, hsa-miR-372-3p, hsa-miR-373-3p,
hsa-miR-373-5p, hsa-miR-374a-5p, hsa-miR-374b-5p, hsa-miR-378a-5p, hsa-miR-378j, hsa-miR-379-5p, hsa-miR-3916, hsa-miR-3919, hsa-miR-3922-3p, hsa-miR-3922-5p, hsa-miR-3926, hsa-miR-3927-5p, hsa-miR-3929, hsa-miR-3934-5p, hsa-miR-3940-3p, hsa-miR-3941, hsa-miR-3942-3p, hsa-miR-3943, hsa-miR-3976, hsa-miR-409-3p, hsa-miR-410-5p, hsa-miR-411-5p, hsa-miR-423-3p, hsa-miR-424-5p, hsa-miR-4252,
hsa-miR-4253, hsa-miR-4258, hsa-miR-4266, hsa-miR-4267, hsa-miR-4271, hsa-miR-4283, hsa-miR-4284, hsa-miR-4286, hsa-miR-429, hsa-miR-4292, hsa-miR-4294, hsa-miR-4295, hsa-miR-4297, hsa-miR-4298, hsa-miR-4300, hsa-miR-4302, hsa-miR-4306, hsa-miR-4309, hsa-miR-4317, hsa-miR-4424, hsa-miR-4430, hsa-miR-4433a-3p, hsa-miR-4436a, hsa-miR-4438, hsa-miR-4445-5p,
hsa-miR-4451, hsa-miR-4467, hsa-miR-4469, hsa-miR-4470, hsa-miR-4476, hsa-miR-4477b, hsa-miR-4478, hsa-miR-4480, hsa-miR-4481, hsa-miR-4483, hsa-miR-4485-3p, hsa-miR-4489, hsa-miR-4505, hsa-miR-450a-2-3p, hsa-miR-4510, hsa-miR-4518, hsa-miR-4519, hsa-miR-451a, hsa-miR-451b, hsa-miR-4524a-3p, hsa-miR-4530, hsa-miR-4534, hsa-miR-454-3p, hsa-miR-454-5p, hsa-miR-455-3p,
hsa-miR-4633-5p, hsa-miR-4635, hsa-miR-4638-5p, hsa-miR-4640-5p, hsa-miR-4641, hsa-miR-4644, hsa-miR-4648, hsa-miR-4649-3p, hsa-miR-4650-3p, hsa-miR-4652-5p, hsa-miR-4658, hsa-miR-4667-3p, hsa-miR-4668-3p, hsa-miR-4668-5p, hsa-miR-4671-3p, hsa-miR-4680-5p, hsa-miR-4688, hsa-miR-4689, hsa-miR-4695-3p, hsa-miR-4695-5p, hsa-miR-4697-3p, hsa-miR-4698, hsa-miR-4704-3p, hsa-miR-4716-3p, hsa-miR-4716-5p,
hsa-miR-4720-3p, hsa-miR-4722-3p, hsa-miR-4722-5p, hsa-miR-4723-3p, hsa-miR-4723-5p, hsa-miR-4724-3p, hsa-miR-4725-3p, hsa-miR-4726-5p, hsa-miR-4728-5p, hsa-miR-4730, hsa-miR-4731-3p, hsa-miR-4731-5p, hsa-miR-4734, hsa-miR-4735-5p, hsa-miR-4738-5p, hsa-miR-4742-3p, hsa-miR-4745-5p, hsa-miR-4755-3p, hsa-miR-4757-5p, hsa-miR-4758-5p, hsa-miR-4768-3p, hsa-miR-4769-3p, hsa-miR-4772-3p, hsa-miR-4775, hsa-miR-4779,
hsa-miR-4781-5p, hsa-miR-4782-3p, hsa-miR-4784, hsa-miR-4787-5p, hsa-miR-4793-3p, hsa-miR-4794, hsa-miR-4795-3p, hsa-miR-4797-5p, hsa-miR-4801, hsa-miR-4804-3p, hsa-miR-484, hsa-miR-485-3p, hsa-miR-485-5p, hsa-miR-486-3p, hsa-miR-488-5p, hsa-miR-491-3p, hsa-miR-494-5p, hsa-miR-496, hsa-miR-497-5p, hsa-miR-499a-3p, hsa-miR-499b-3p, hsa-miR-5000-3p, hsa-miR-5003-5p, hsa-miR-5007-3p, hsa-miR-500a-3p,
hsa-miR-500a-5p, hsa-miR-500b-3p, hsa-miR-500b-5p, hsa-miR-501-5p, hsa-miR-5010-3p, hsa-miR-502-5p, hsa-miR-504-3p, hsa-miR-505-5p, hsa-miR-506-3p, hsa-miR-508-3p, hsa-miR-508-5p, hsa-miR-5089-5p, hsa-miR-5092, hsa-miR-510-5p, hsa-miR-5100, hsa-miR-511-3p, hsa-miR-512-3p, hsa-miR-512-5p, hsa-miR-513a-3p, hsa-miR-513c-3p, hsa-miR-516a-5p, hsa-miR-5189-5p, hsa-miR-5196-3p, hsa-miR-5197-3p, hsa-miR-519d-3p,
hsa-miR-520a-3p, hsa-miR-520a-5p, hsa-miR-520b-3p, hsa-miR-520c-3p, hsa-miR-520d-3p, hsa-miR-520e-3p, hsa-miR-520f-3p, hsa-miR-520g-3p, hsa-miR-520h, hsa-miR-525-5p, hsa-miR-526b-3p, hsa-miR-532-5p, hsa-miR-539-3p, hsa-miR-539-5p, hsa-miR-548ac, hsa-miR-548aj-5p, hsa-miR-548av-3p, hsa-miR-548aw, hsa-miR-548bb-3p, hsa-miR-548d-3p, hsa-miR-548e-5p, hsa-miR-548f-5p, hsa-miR-548g-5p, hsa-miR-548h-3p, hsa-miR-548m,
hsa-miR-548s, hsa-miR-548x-5p, hsa-miR-548z, hsa-miR-550a-3-5p, hsa-miR-550a-5p, hsa-miR-5580-3p, hsa-miR-5581-3p, hsa-miR-5581-5p, hsa-miR-5584-5p, hsa-miR-5589-5p, hsa-miR-5590-3p, hsa-miR-5591-5p, hsa-miR-5680, hsa-miR-5692a, hsa-miR-5692b, hsa-miR-5692c, hsa-miR-5693, hsa-miR-5697, hsa-miR-5698, hsa-miR-5705, hsa-miR-572, hsa-miR-574-3p, hsa-miR-574-5p, hsa-miR-5787, hsa-miR-580-5p,
hsa-miR-590-3p, hsa-miR-591, hsa-miR-596, hsa-miR-599, hsa-miR-603, hsa-miR-607, hsa-miR-6076, hsa-miR-6077, hsa-miR-6089, hsa-miR-6090, hsa-miR-612, hsa-miR-6127, hsa-miR-6129, hsa-miR-6130, hsa-miR-6131, hsa-miR-6133, hsa-miR-615-3p, hsa-miR-616-5p, hsa-miR-619-5p, hsa-miR-626, hsa-miR-627-3p, hsa-miR-629-5p, hsa-miR-633, hsa-miR-634, hsa-miR-636,
hsa-miR-640, hsa-miR-641, hsa-miR-642a-5p, hsa-miR-642b-5p, hsa-miR-645, hsa-miR-6499-3p, hsa-miR-6504-3p, hsa-miR-6506-5p, hsa-miR-6508-3p, hsa-miR-6510-5p, hsa-miR-6512-3p, hsa-miR-6513-3p, hsa-miR-6514-5p, hsa-miR-6516-5p, hsa-miR-653-5p, hsa-miR-654-3p, hsa-miR-659-3p, hsa-miR-660-3p, hsa-miR-661, hsa-miR-663a, hsa-miR-664a-5p, hsa-miR-665, hsa-miR-6716-5p, hsa-miR-6720-5p, hsa-miR-6721-5p,
hsa-miR-6722-3p, hsa-miR-6726-5p, hsa-miR-6727-3p, hsa-miR-6728-3p, hsa-miR-6731-5p, hsa-miR-6733-5p, hsa-miR-6736-3p, hsa-miR-6739-5p, hsa-miR-6741-3p, hsa-miR-6743-5p, hsa-miR-6744-3p, hsa-miR-6745, hsa-miR-6747-3p, hsa-miR-6748-5p, hsa-miR-6749-3p, hsa-miR-6750-5p, hsa-miR-6756-5p, hsa-miR-6758-5p, hsa-miR-676-5p, hsa-miR-6760-5p, hsa-miR-6763-5p, hsa-miR-6765-3p, hsa-miR-6766-3p, hsa-miR-6766-5p, hsa-miR-6769a-5p,
hsa-miR-6769b-3p, hsa-miR-6769b-5p, hsa-miR-6770-3p, hsa-miR-6770-5p, hsa-miR-6778-3p, hsa-miR-6778-5p, hsa-miR-6779-5p, hsa-miR-6780a-5p, hsa-miR-6780b-5p, hsa-miR-6781-3p, hsa-miR-6782-3p, hsa-miR-6783-5p, hsa-miR-6785-5p, hsa-miR-6787-3p, hsa-miR-6787-5p, hsa-miR-6790-3p, hsa-miR-6790-5p, hsa-miR-6791-5p, hsa-miR-6794-5p, hsa-miR-6797-3p, hsa-miR-6798-5p, hsa-miR-6799-5p, hsa-miR-6804-3p, hsa-miR-6805-5p, hsa-miR-6807-5p,
hsa-miR-6808-5p, hsa-miR-6810-5p, hsa-miR-6812-3p, hsa-miR-6817-3p, hsa-miR-6817-5p, hsa-miR-6818-5p, hsa-miR-6821-3p, hsa-miR-6822-5p, hsa-miR-6827-5p, hsa-miR-6832-5p, hsa-miR-6838-5p, hsa-miR-6839-5p, hsa-miR-6840-3p, hsa-miR-6841-3p, hsa-miR-6844, hsa-miR-6849-3p, hsa-miR-6855-5p, hsa-miR-6856-5p, hsa-miR-6857-5p, hsa-miR-6858-5p, hsa-miR-6859-5p, hsa-miR-6860, hsa-miR-6862-3p, hsa-miR-6862-5p, hsa-miR-6866-5p,
hsa-miR-6867-5p, hsa-miR-6868-3p, hsa-miR-6870-5p, hsa-miR-6872-3p, hsa-miR-6873-3p, hsa-miR-6873-5p, hsa-miR-6876-3p, hsa-miR-6876-5p, hsa-miR-6878-3p, hsa-miR-6880-5p, hsa-miR-6883-3p, hsa-miR-6883-5p, hsa-miR-6884-5p, hsa-miR-6885-5p, hsa-miR-6888-5p, hsa-miR-6890-3p, hsa-miR-6890-5p, hsa-miR-6892-3p, hsa-miR-6893-3p, hsa-miR-6893-5p, hsa-miR-7-1-3p, hsa-miR-7-2-3p, hsa-miR-7-5p, hsa-miR-7106-5p, hsa-miR-7110-3p,
hsa-miR-7111-5p, hsa-miR-7151-3p, hsa-miR-7158-3p, hsa-miR-7160-5p, hsa-miR-744-5p, hsa-miR-7515, hsa-miR-761, hsa-miR-764, hsa-miR-766-3p, hsa-miR-7702, hsa-miR-7703, hsa-miR-7856-5p, hsa-miR-8060, hsa-miR-8063, hsa-miR-8069, hsa-miR-8070, hsa-miR-8073, hsa-miR-8078, hsa-miR-8080, hsa-miR-8082, hsa-miR-8084, hsa-miR-8085, hsa-miR-8086, hsa-miR-8485, hsa-miR-873-5p,
hsa-miR-874-3p, hsa-miR-877-3p, hsa-miR-877-5p, hsa-miR-885-3p, hsa-miR-920, hsa-miR-92a-3p, hsa-miR-92b-5p, hsa-miR-93-3p, hsa-miR-93-5p, hsa-miR-939-3p, hsa-miR-939-5p, hsa-miR-940, hsa-miR-944, hsa-miR-9500, hsa-miR-96-5p, hsa-miR-98-5p
